# Descending Thin Limb Cell Type 3, kidney

Organism: Homo sapiens
Source: Human Reference Atlas ASCT+B tables
Organ: kidney
References: https://doi.org/10.1101/2021.07.28.454201; PMID:31689386; https://doi.org/10.1016/j.devcel.2019.10.005; https://doi.org/10.1038/s41467-019-10861-2; https://doi.org/10.1152/ajprenal.2000.278.2.F202

Gene markers (7):
CLDN1, CPE, CRYAB, SH3GL3, SLC14A2, SLC4A11, TACSTD2

Located in: descending thin limb of loop of Henle 3
